Transcription factor: NR3C2 (nuclear receptor subfamily 3 group C member 2)
Species: Homo sapiens
Database: DoRothEA, low-confidence levels D and E
Confidence scale: A (highest, curated) to E (lowest, predicted from motifs or co-expression)

Confidence E, negative mode of regulation (2):
- CABIN1 (calcineurin binding protein 1)
- ATP1B1 (ATPase Na+/K+ transporting subunit beta 1)

Confidence E, positive mode of regulation (861):
AACS, ABCA10, ABCA8, ABCF2, ABHD10, ACADSB, ACAT1, ACBD4, ACOX3, ADAM22, ADAM7, ADAMTSL3, ADCY5, ADD1, ADD3, ADGRA3, ADGRL2, ADGRL3, ADSS1, AGO3, AHCYL2, AIG1, AKAP1, AKAP19, AKAP6,
AKAP9, ALCAM, ALDH1A1, AMACR, AMN1, AMOT, ANKAR, ANKMY2, ANKRD53, ANKRD6, ANXA4, AP2S1, AP4S1, APBA1, APLF, APOD, APP, ARHGAP12, ARHGAP44, ARHGEF28, ARHGEF37, ARHGEF4, ARHGEF6, ARK2C, ARMC8,
ARMCX1, ARMH4, ARPC5L, ARPIN, ASAP2, ASXL3, ATG4B, ATP10A, ATP1B2, ATP2B4, ATP6V0D1, ATP7B, ATP8A1, ATP8B1, ATP9A, ATRNL1, ATRX, B3GALNT1, B4GAT1, BAK1, BBS2, BBX, BCAM, BCKDHB, BCL2,
BCL7A, BDKRB2, BEND5, BEST3, BHLHE41, BICRAL, BIRC5, BKGD, BLTP1, BMP1, BMPR1A, BOD1, BOP1, BPTF, BRD4, BRD8, BRINP1, BTD, C12orf76, C1orf115, C1QB, C1QTNF7, C1R, C3orf18, CAMK2D,
CAPS2, CARINH, CASD1, CASK, CASZ1, CAT, CAV2, CAVIN2, CC2D2A, CCDC121, CCDC171, CCDC7, CCDC85A, CCN5, CCNL2, CCR5, CCR6, CCSER1, CD160, CD163, CD2AP, CD40, CDC14A, CDC14B, CDC50B,
CDCA7L, CDK14, CDK16, CDKN1B, CDS2, CEP120, CEP192, CEP63, CEP68, CH25H, CHADL, CHD6, CHIC1, CHML, CHST7, CIAO3, CIAPIN1, CIART, CIMIP2B, CIMIP5, CLASP2, CLCN4, CLEC5A, CLYBL, CMBL,
CMTM4, CNKSR2, CNNM2, CNNM3, CNNM4, CNOT12, COG1, COMT, COQ7, CORO2A, CORO2B, CPEB1, CPEB3, CPED1, CPNE3, CRB2, CREB3L4, CRY2, CSH1, CSH2, CSHL1, CSMD1, CSRNP3, CSRP1, CTPS2,
CTSE, CTSO, CUL7, CWF19L2, CXXC4, CYBRD1, CYP27A1, CYP39A1, CYP4A11, CYP4A22, CYP4F3, CYP4V2, CYREN, DACH1, DBP, DCAF12L1, DDHD2, DDX60, DENND1B, DENND5B, DEPTOR, DET1, DHFR2, DIP2C, DLX5,
DMD, DNAI7, DNM3, DOCK7, DOT1L, DPH2, DQX1, DUSP19, DYRK2, DZIP3, E2F3, EBLN2, ECE2, EDA, EEF2K, EGFL7, EGFR, EHBP1, EIF3B, EIF4E3, EIF4EBP1, EIF4G1, EIF5A, ELK1, ENAM,
ENDOU, ENO1, ENPP5, EPB41L1, EPC2, EPDR1, EPHA4, EPHX2, EPPIN, EPPIN-WFDC6, ERC1, ERLIN2, ERMP1, ESRRG, ETV1, EVA1A, EVA1C, EVC, EXOC4, EXOC6B, EXOC7, FAH, FAM107A, FAM117A, FAM117B,
FAM13A, FAM13C, FAM149A, FAM161B, FAM184A, FAM20C, FAM227B, FAM8A1, FAT1, FAXDC2, FBXL17, FBXL7, FBXO21, FBXO34, FGF13, FGF23, FKBP11, FN3K, FNDC4, FOXP2, FOXRED2, FPGS, FPR2, FRK, FRMD3,
FRY, FTO, FUCA1, FYCO1, FZD1, GAB1, GABRB2, GALM, GARNL3, GART, GATM, GCKR, GET1, GGCT, GH1, GH2, GIMAP8, GIPC2, GKAP1, GLRX, GLUL, GNPDA1, GNPTAB, GOLIM4, GPATCH4,
GPC1, GPC4, GPD1L, GPLD1, GPRASP2, GPRASP3, GRAMD2B, GRID1, GRIN2A, GSDMD, GSG1, GSTA3, GSTM4, GTPBP4, GUCY1A1, GULP1, GYPC, H1-3, HCLS1, HDAC7, HELZ, HERC1, HERC6, HERPUD2, HEY2,
HIBADH, HIBCH, HINT3, HLF, HLTF, HMGCLL1, HNRNPAB, HNRNPF, HNRNPH1, HNRNPLL, HORMAD2, HS3ST4, HSDL1, HSPG2, IDS, IFIH1, IFIT1, IFIT2, IFITM3, IFNA2, IFRD2, IGF1, IGSF11, INTS3, IPO4,
IQCK, IRAK1, IRAK1BP1, IRS1, ISG20, ITFG1, ITGA6, ITM2B, ITSN1, IVD, JAM2, KANK4, KAT2B, KAT6B, KAT7, KBTBD3, KCNA5, KCNH8, KCNQ4, KIAA1671, KIDINS220, KIF13A, KITLG, KLC4, KLF12,
KLF3, KLHDC1, KLHDC2, KLHL13, KLHL23, KLHL25, KLHL27, KLHL32, KLHL33, KLHL7, KRTAP6-3, KRTAP9-1, KRTAP9-7, LAMA3, LANCL1, LCN2, LCN9, LETM1, LGR4, LIMCH1, LMBRD1, LMO7, LNX1, LNX2, LPCAT2,
LPO, LRBA, LRIG3, LRP5, LRP6, LRRC59, LRRCC1, LY6G5B, LYRM7, LZTS3, MACROD2, MAD2L2, MAGED2, MAGEE1, MAGI1, MAGI2, MAGI3, MAML2, MAML3, MANBA, MANSC1, MAP2, MAP3K5, MAP3K6, MAPK9,
MAPRE2, MARCHF8, MAT2B, MATK, MATN3, MB21D2, MBD5, MBLAC2, MED29, MEF2C, MEOX2, METTL15, METTL25, MFAP4, MICAL2, MICU1, MICU3, MINDY1, MIS18BP1, MLLT3, MMP19, MMS22L, MOCOS, MPP7, MPPED2,
MRO, MRPL4, MRPS12, MSC, MSH3, MT1A, MT1B, MT1E, MT1M, MT2A, MTA3, MTARC2, MTCH1, MTMR10, MVB12B, MX1, MYNN, MYO5B, MYO9A, MYRIP, NAA10, NAALADL2, NADK, NALCN, NAP1L2,
NAP1L3, NBEA, NBR1, NCKAP5, NCLN, NCOA1, NCOA2, NCOR1, NDNF, NDRG2, NDRG3, NECTIN3, NEO1, NET1, NEU4, NFE2L1, NFIA, NFIX, NME5, NMNAT3, NMT2, NNMT, NOL3, NOP16, NOP2,
NOP56, NOS1AP, NPY1R, NR1D2, NR3C1, NTN4, NTPCR, NUCKS1, NUDT12, NUDT7, OCA2, ODAD2, OLFML2A, OPHN1, OR13C9, ORMDL2, OSBPL1A, OTUD1, OXR1, PA2G4, PACSIN2, PAIP2B, PAK1, PALS1, PAQR8,
PARM1, PATJ, PBX1, PBX3, PBXIP1, PCCA, PCDHA4, PCYOX1, PDE11A, PDE1C, PDE5A, PDE9A, PDGFC, PDK2, PDZRN4, PECR, PEG10, PEX19, PEX7, PGM5, PGR, PHC2, PHF19, PHF20, PHF3,
PHKB, PHLPP1, PHYH, PIK3CB, PIP4K2C, PIP5K1B, PJA2, PLA2G5, PLCB1, PLCB4, PLCL1, PLD1, PLEC, PLEKHA5, PLEKHM3, PLK2, PNMA8A, PNP, POLR3H, POR, PPAN, PPARGC1A, PPIL6, PPM1A, PPM1H,
PPP1R21, PPP1R9A, PPP2R2A, PPP2R2C, PPP2R5A, PPP2R5C, PPP3CB, PPP4C, PRICKLE1, PRKACB, PRKG2, PRKN, PROP1, PRRG1, PRUNE1, PSD3, PSIP1, PSMD13, PTCH1, PTER, PTGR2, PTK2, PTK7, PTPN1, PTPN21,
PTPN4, PTPRJ, PTPRK, PTRH2, PTX3, PUS1, PVRIG, QTMAN, RAB30, RAB3A, RAB9B, RABGAP1L, RAD51B, RAD52, RALGPS1, RAPGEF2, RARB, RASA1, RASSF9, RAVER2, RBFOX2, RBM43, RCN1, RERG, RETNLB,
RGN, RGS22, RHOBTB2, RMND1, RNF128, RNF130, RNF150, RNF170, RNF180, RNF182, RNF38, RNF41, ROGDI, RPAP1, RPRD2, RPS6KA5, RPS6KA6, RPS9, RRAGD, RRS1, RSAD2, RSPH3, RSRC1, S100A9, SAA1,
SAMD12, SATB1, SAV1, SCAMP1, SCAPER, SCD5, SCIN, SCML1, SCNN1A, SCP2, SDC2, SDHD, SEC22B, SEC61A1, SECISBP2L, SELENBP1, SELENOP, SEMA3C, SEMA3D, SEMA6D, SENP7, SERPINA3, SERPINI1, SESN3, SETD1B,
SFMBT1, SFXN5, SGCE, SGSM1, SH3BP5, SH3GL1, SH3RF1, SHC1, SHROOM3, SIGLEC9, SIPA1L1, SIRT3, SLA, SLAIN1, SLAMF8, SLC11A1, SLC16A3, SLC17A5, SLC17A9, SLC22A14, SLC25A40, SLC35A3, SLC35G1, SLC38A11, SLC39A13,
SLC40A1, SLC41A2, SLC41A3, SLC4A4, SLC60A1, SLC7A2, SLC9A2, SMARCA2, SMIM8, SMOX, SNAI2, SOCS6, SORBS2, SORL1, SOSTDC1, SOX5, SOX6, SP2, SP4, SPAG16, SPATA13, SPATS1, SPEF2, SPIN1, SPMIP4,
SPRED3, SPTB, SRM, SSBP2, SSPN, ST7, STOX2, STPG1, STPG3, STX17, SUCLG2, SURF4, SYDE2, SYNE1, SYNJ2BP, SYT6, TACC1, TAOK3, TAPT1, TBC1D24, TBC1D4, TBC1D5, TBX22, TCAF1, TCEA3,
TCF4, TCF7L2, TCP11L1, TDRD3, TERF1, TESK2, TEX15, TEX55, TFDP2, TG, TGM1, THAP4, THOC1, THRB, TIMP1, TJP1, TK2, TLCD4, TLR3, TMCC3, TMEM150A, TMEM165, TMEM200A, TMEM245, TMEM25,
TMLHE, TMPRSS11B, TMPRSS3, TMSB10, TNFRSF10D, TNFSF13, TNS2, TOB1, TOMM40, TOMM40L, TOX, TPD52, TPRG1L, TRAF3IP2, TRAK1, TRIM2, TRIQK, TRMT44, TRPC1, TSHZ1, TSPAN12, TSPAN3, TTC28, TUSC3, TXNDC16,
UACA, UBASH3B, UCK2, UFSP2, UMAD1, UNC5C, UQCC1, USP30, USP51, UTRN, UVSSA, VCX2, VCX3A, VCX3B, VCY, VMA22, VSIG10, VWA8, WASL, WDR31, WDR48, WDR77, WDSUB1, WFS1, WHR1,
WNK2, XK, YARS1, YKT6, ZBTB10, ZBTB4, ZC3H12B, ZC3H6, ZCWPW2, ZDHHC15, ZDHHC4, ZFPM2, ZKSCAN2, ZMYND11, ZNF148, ZNF25, ZNF287, ZNF33B, ZNF350, ZNF384, ZNF385C, ZNF488, ZNF521, ZNF547, ZNF558,
ZNF582, ZNF618, ZNF687, ZNF704, ZNF711, ZNF816, ZNF816-ZNF321P, ZNF827, ZSCAN31, ZSWIM5, ZXDA
